VEXAS syndrome
Mus musculus, Alliance of Genome Resources disease annotations

A syndrome that is characterized by blood clots in veins, recurrent fevers, pulmonary abnormalities and vacuoles in myeloid cells and that has material basis in mutation in the UBA1 gene on chromosome Xp11.

Identifier: DOID:0080828
Synonyms: vacuoles, E1 enzyme, X-linked, autoinflammatory and somatic syndrome; VEXAS
Parent terms: is a X-linked monogenic disease; is a syndrome; is a autoimmune disease
Evidence codes: IEA electronic annotation

Associated genes (1):
- Uba1 (ubiquitin-like modifier activating enzyme 1): implicated via orthology, IEA based on UBA1 (Hsa)
